BARHL1 (BarH like homeobox 1)
Homo sapiens, ChEA3 tissue library, ovary

Content: genes co-expressed with the factor in samples of this tissue

Co-expressed genes (300):
C11orf86, PPDPFL, FSTL3, SNAI1P1, SLC22A14, TGFBR3L, PDF, CTD-2139B15.1, FAM229A, C11orf91, ABHD17A, AMH, ADAT3, ZFP57, HR, RP11-403B2.3, SLC38A9, RP11-404P21.9, PITX3, PRR23A, HES4, CITED4, PRR22, RP11-762B21.5, RP11-350O14.18,
BHLHA9, CSNK1G2, SF3A2, RP11-192H23.4, LSM7, BHLHE23, RP11-411G2.1, IRX1P1, RP11-1348G14.6, C15orf40, LRRC26, ATP5F1D, TLX3, TMEM89, FOXF2, RP1-85D24.1, CYP46A4P, IMPA2, MYDGF, WNT6, GPX4, RP11-573D15.1, TIMM13, SAC3D1, PRSS57,
SAPCD2P4, PCSK1N, SYCE1L, DOT1L, RPS15, NKX2-5, AC005559.3, BAG1, POLR2E, BASP1, CHRNA9, PRTN3, MFSD12, EIF4EBP2P2, PGM5P4, MBD3, SCT, HMG20B, DOHH, ZNRF4, EVX1, CDA, HAGHL, PITX1, LOC440461,
BSG, RCCD1, RP5-965K10.3, RP1-215K18.4, SIRT6, RP11-498M14.2, RNF126, RP11-723C11.2, LINC01556, PAXX, MMP17, CISD3, LRFN4, CCDC85B, CBARP, UBALD1, FOXC2, CTC-280C13.1, SEMA3B, PPP1R35, SHD, CAVIN3, CA9, RP11-274B21.3, ELK1P1,
PGP, SCAND1, CRYBB3, SOHLH2, MXD3, NT5C, GRAMD4P5, RPS20P31, RP11-368M16.10, MEX3D, MZT2B, SLC7A5, COMTD1, DYNC2I2, SMOX, THOP1, RP11-763B22.7, KIFC3, MSH5-SAPCD1, RP11-616M22.9, RP11-690C23.4, TSPO, HPCAL1, ENDOG, UQCR11,
LMNB2, TPGS1, C1orf122, GAS2L1, GAL, NPDC1, PHYHIP, TSR3, SPDYC, DAZAP1, GAMT, PLEKHJ1, NCLN, ASPHD1, ANTKMT, SNRPCP18, PRR25, ALPI, CDCA4, HCN2, RP11-184C23.4, RP11-57A19.4, RP11-577H5.1, PRDM12, ZNRF2P1,
FLYWCH2, ITPKA, PIEZO1, CTU1, AC019206.1, RP11-55J15.2, C14orf180, ATAD3A, IFRD2, DNLZ, MCRIP2, MCAT, RAET1E, RP11-358N4.3, SLC16A3, KB-1027C11.4, CDT1, TMEM259, TIMP4, PPAN, IRGC, RP11-250H24.2, KIF26A, ZMYND19, CHAC2,
UCN, KLF16, ABHD17AP8, CD320, UFSP1, MRPS25, DAPK3, FOXF1, BCAR1P2, CFD, OR2AI1P, SLX1A, RTP2, RP11-80H5.5, RCC1L, TRIR, PSMC3IP, SAP30, SYDE1, TAF6L, DRAP1, PINX1, GNG11, RPUSD3, RP11-163E9.1,
RPS19BP1, NICOL1, ARHGEF18, MTCO3P8, MNX1, SAPCD1, PCOLCE2, AC004556.1, SPMIP11, PIN1, ANKRD13B, ARL6IP4, ZACNP1, SMOC1, OXCT2, DDB2, RP4-756H11.4, AC254788.1, EPO, MPG, NDUFS6, RP11-113A11.3, CLUHP8, TEKTIP1, F8A3,
C8orf58, WDR18, PKMYT1, RP4-655L22.4, RP11-2C24.5, RP11-366M4.19, TMEM238, IMP3, CTD-2021A8.2, TRMU, BCAR1P1, SMIM45, RP11-195F19.5, RAET1G, ADORA2B, TWIST2, PEX39, CTA-292E10.7, RP5-862K6.4, NANOS2, SSNA1, ZNF787, SNRNP70, PKN3, SLC39A3,
AURKAIP1, RP11-216L13.21, ZFPM1, CDC25A, CLMB, ZCCHC13, SLC10A5P1, NUDC, CTD-2343P13.1, LORICRIN, AF131216.1, STUB1, PCOLCE, AC245015.1, GPR6, RP11-17P16.2, RAB5CP1, BEGAIN, AC005189.6, PODXL2, VKORC1, ENTR1, MACROD1, GLRX2, C1QL1,
METRN, CTD-2021A8.3, MRPL57P3, HAPLN2, SERPINB6, DPP7, KRT7, TNFRSF12A, HCG9P5, CLTB, TUFM, ZNF602P, ADM5, CDC34, CLPP, SLC3A2, NAA80, PAQR4, FDX2, SURF6, RP11-677M14.6, HTRA2, GPX1, LMF2, DDX54
